Gene set: Esophageal Neoplasms
Species: Homo sapiens
Database: Enrichr library dbGaP
Set type: genes mapped to variants associated with a trait
Resource: http://www.ncbi.nlm.nih.gov/gap

Genes (9):
ACAD10, ADH1B, ALDH2, CSNK1A1, HECTD4, PDE4D, PLCE1, RUNX1, SEMA5B
